GO term: neurotrophin TRKA receptor binding
Species: Homo sapiens
Database: Gene Ontology annotations
Description: Binding to a neurotrophin TRKA receptor.
Identifier: GO:0005168
Parent terms: is a neurotrophin TRK receptor binding
Aspect: molecular function
Evidence codes: IPI physical interaction; NAS non-traceable author statement

Genes annotated directly (6):
- EFNA5 (ephrin A5): enables, NAS (has input UniProtKB:P35739; part of neurotrophin TRK receptor signaling pathway) PMID:19036963
- FRS2 (fibroblast growth factor receptor substrate 2): enables, IPI with NTRK1 PMID:15488758
- SHC1 (SHC adaptor protein 1): enables, IPI with NTRK1 PMID:15488758
- PLCG1 (phospholipase C gamma 1): enables, IPI with NTRK1 PMID:15488758
- PIK3R1 (phosphoinositide-3-kinase regulatory subunit 1): enables, IPI with NTRK1 PMID:15488758
- GRB2 (growth factor receptor bound protein 2): enables, IPI with NTRK1 PMID:15488758
